EPAS1 (endothelial PAS domain protein 1) (part 3 of 3)
Homo sapiens, GTRD 20.06

Method: at least one ChIP-seq meta-cluster of the factor in the promoter, -1000 to +100 bp from the transcription start site

Bound genes, continued:
NR2F2-AS1, NR3C1, NR4A1, NR4A2, NR4A3, NR5A2, NR6A1, NRAS, NRAV, NRBP2, NREP, NRF1, NRG1, NRIP1, NRL, NRN1, NRP1, NRP2, NRSN2, NRXN2, NSD2, NSD3, NSL1, NSMAF, NSMCE2,
NSMF, NSUN2, NSUN6, NT5C, NT5C3A, NT5DC1, NT5DC3, NTAQ1, NTN1, NTNG1, NTRAS, NTRK1, NUB1, NUBP1, NUCB2, NUCLEOLIN, NUDCD1, NUDCD2, NUDCD3, NUDT1, NUDT2, NUDT22, NUF2, NUMA1, NUMBL,
NUP160, NUP43, NUP50, NUP50-DT, NUP58, NUP85, NUP98, NUSAP1, NUTM1, NUTM2B-AS1, NWD1, NXF1, NXN, NXNL2, NXPE3, NXPH2, OARD1, OAZ2, OBSL1, OCEL1, ODAD1, ODAD3, ODAM, ODF2L, ODR4,
OGA, OGDH, OIP5, OIP5-AS1, OLMALINC, OMA1, OPA1, OPA3, OPRL1, OR10J6P, OR52J1P, OR5M6P, OR6C7P, OR7E14P, OR8D1, ORMDL1, OSBPL10, OSBPL11, OSBPL1A, OSBPL3, OSBPL7, OSBPL8, OSBPL9, OSGEP, OSGIN1,
OSGIN2, OSMR, OSTM1-AS1, OTUD3, OTUD4, OTUD6B, OTUD6B-AS1, OTUD7B, OTULIN, OTULIN-DT, OTULINL, OTX1, OXCT1, OXLD1, OXR1, OXSM, OXSR1, P2RY11, P2RY6, P3H1, P3H2, P3H2-AS1, P3H3, P3H4, P4HA1,
P4HA2, P4HB, P4HTM, PAAF1, PABPC1, PACRG, PACSIN2, PADI2, PAFAH1B1, PAFAH2, PAGR1, PAICS, PAIP1, PAIP2, PALB2, PALD1, PAM16, PANK1, PANK1-AS1, PANK2, PANK4, PAPLN, PARD3B, PARD6B, PARK7,
PARL, PARN, PARP10, PARP15, PARP16, PARP2, PARP3, PARP9, PARVB, PATL1, PATL1-DT, PATL2, PATZ1, PAWR, PAX8, PAXBP1, PAXIP1, PAXIP1-DT, PBRM1, PBX1, PBX2, PCAT7, PCBD2, PCBP1, PCBP1-AS1,
PCBP2, PCBP3, PCDH1, PCED1A, PCF11, PCGF5, PCID2, PCIF1, PCLO, PCM1, PCMT1, PCMTD2, PCNA, PCNX1, PCNX4, PCNX4-DT, PCOLCE2, PCYT1A, PDCD1LG2, PDCD2L, PDCD4, PDCD6IP, PDE4A, PDE4B, PDE4C,
PDE6D, PDE7B-AS1, PDE8A, PDGFA, PDHA1, PDHB, PDHX, PDIA2, PDIA3, PDIA4, PDIA5, PDIA6, PDIK1L, PDK1, PDK3, PDLIM1, PDLIM2, PDLIM4, PDLIM5, PDLIM7, PDP1, PDP2, PDPR, PDSS2, PDXDC1,
PDXK, PDXP, PDXP-DT, PDZD2, PDZD7, PDZD8, PDZK1, PDZK1IP1, PDZPH1P, PEA15, PECR, PEDS1, PEDS1-UBE2V1, PELATON, PELI1, PELP1, PELP1-DT, PEPD, PER1, PER3, PERP, PES1, PET117, PEX10, PEX11A,
PEX13, PEX26, PEX3, PFDN4, PFKFB3, PFKFB3-AS1, PFKFB4, PFKL, PFKP, PFN1, PFN2, PGAM1, PGAM5, PGAP2, PGAP3, PGAP6, PGBD1, PGD, PGK1, PGLS, PGLS-DT, PGM1, PGM2, PGM2L1, PGRMC2,
PHACTR1, PHACTR4, PHAX, PHC2, PHC3, PHF1, PHF11, PHF12, PHF13, PHF19, PHF20, PHF20L1, PHF21A, PHF3, PHIP, PHKG2, PHLDA1, PHLDA3, PHLDB1, PHLDB2, PHLPP1, PHPT1, PHRF1, PHTF1, PHYH,
PHYHIP, PHYKPL, PI3, PI4KA, PIAS1, PIAS3, PICALM, PIDD1, PIERCE2, PIEZO2, PIGA, PIGB, PIGBOS1, PIGH, PIGL, PIGM, PIGQ, PIGT, PIGW, PIGX, PIH1D1, PIK3C2A, PIK3C2B, PIK3C3, PIK3CA,
PIK3CA-DT, PIK3CB, PIK3CD, PIK3CD-AS2, PIK3IP1, PIK3R1, PIK3R3, PIKFYVE, PIM1, PIM3, PINX1, PIP4P2, PIP5KL1, PIPOX, PISD, PITHD1, PITPNA-AS1, PITPNB, PITPNC1, PITPNM1, PIWIL2, PIWIL4, PJA2, PJVK, PKD1,
PKD1L2, PKIG, PKM, PKMYT1, PKN2, PKNOX1, PKP1, PKP2, PKP3, PKP4, PLA1A, PLA2G15, PLAAT1, PLAGL2, PLAT, PLAU, PLAUR, PLCB4, PLCD3, PLCG1, PLCG1-AS1, PLCH2, PLCXD1, PLCXD2, PLD1,
PLD6, PLEC, PLEK2, PLEKHA1, PLEKHA2, PLEKHA3, PLEKHA5, PLEKHA7, PLEKHA8, PLEKHA8P1, PLEKHF2, PLEKHG2, PLEKHG3, PLEKHG4, PLEKHG4B, PLEKHG5, PLEKHH1, PLEKHJ1, PLEKHM1, PLGRKT, PLIN2, PLK3, PLOD1, PLOD2, PLOD3,
PLPP3, PLPP5, PLPP6, PLPPR2, PLS1, PLTP, PLXDC1, PLXNA4, PLXNB2, PMAIP1, PMEPA1, PMP22, PMPCA, PMS1, PMS2CL, PMVK, PNKD, PNN, PNO1, PNPLA3, PNPLA8, PNRC1, PNRC2, POC1B-GALNT4, POC5,
POFUT1, POFUT2, POFUT4, POGK, POGLUT1, POLA1, POLA2, POLD1, POLD2, POLD4, POLDIP3, POLE, POLE2, POLE3, POLG, POLG-DT, POLH, POLK, POLL, POLM, POLR1C, POLR2B, POLR2F, POLR2F-AS1, POLR2H,
POLR2I, POLR3A, POLR3C, POLR3D, POLR3E, POLR3F, POLR3G, POM121, POM121C, POM121L2, POMP, POP1, POP7, POR, POSTN, POU2AF1, POU2AF3, POU2F1, POU2F2, PPA1, PPA2, PPAN, PPAN-P2RY11, PPARD, PPARGC1B,
PPAT, PPCDC, PPDPF, PPFIA1, PPFIA3, PPFIA4, PPFIBP2, PPHLN1, PPIA, PPIB, PPID, PPIL2, PPIL3, PPIP5K2, PPM1D, PPM1H, PPM1L, PPME1, PPP1CA, PPP1CB, PPP1CC, PPP1R10, PPP1R11, PPP1R12A, PPP1R12B,
PPP1R12C, PPP1R13L, PPP1R14B, PPP1R14B-AS1, PPP1R16A, PPP1R18, PPP1R2, PPP1R21, PPP1R3B, PPP1R3C, PPP1R3E, PPP1R3G, PPP1R8, PPP1R9B, PPP2R1A, PPP2R1B, PPP2R3A, PPP2R3B, PPP2R3C, PPP2R5B, PPP3CA, PPP3CB-AS1, PPP3R1, PPP4R1, PPP4R3B,
PPP4R3B-DT, PPP5C, PPP6R1, PPP6R2, PPRC1, PPT2, PPT2-EGFL8, PPWD1, PRAME, PRAME-AS, PRC1, PRCD, PRCP, PRDM16, PRDM16-DT, PRDM4, PRDM9, PRDX1, PRDX2, PRDX4, PRELID3A, PRELID3BP5, PREP, PREX2, PRH1,
PRH1-PRR4, PRICKLE2-AS3, PRICKLE3, PRIM1, PRIM2, PRKAA1, PRKAA2, PRKAB1, PRKAB2, PRKACA, PRKACB, PRKAG2, PRKCB, PRKCE, PRKCH, PRKCI, PRKCSH, PRKCZ, PRKD1, PRKD3, PRKD3-DT, PRKG1-AS1, PRKG2-AS1, PRKRA, PRKRIP1,
PRLR, PRMT1, PRMT3, PRMT5, PRMT5-DT, PRMT6, PRMT7, PROCA1, PROCR, PRORP, PRORSD1P, PRP4K, PRPF38B, PRPF39, PRPF39-DT, PRPF40A, PRPF6, PRPSAP1, PRPSAP2, PRR12, PRR14L, PRR15, PRR16, PRR4, PRR5,
PRR5-ARHGAP8, PRR7, PRRT1, PRRT2, PRRT3-AS1, PRSS36, PRSS8, PRXL2B, PSAP, PSD3, PSD3-AS1, PSIP1, PSMA1, PSMA3-AS1, PSMA5, PSMA7, PSMB1, PSMB3, PSMB5, PSMB9, PSMC2, PSMC4, PSMC5, PSMD1, PSMD2,
PSMD3, PSMD8, PSMD9, PSME3, PSME4, PSMF1, PSMG1, PSMG2, PSMG3, PSMG3-AS1, PSRC1, PSTK, PTBP1, PTBP3, PTCD1, PTCD2, PTDSS1, PTDSS2, PTEN, PTGER4, PTGES2, PTGES2-DT, PTGES3, PTGES3L, PTGES3L-AARSD1,
PTGFRN, PTHLH, PTK2, PTK6, PTK7, PTMA, PTOV1, PTP4A1, PTP4A2, PTPA, PTPN1, PTPN13, PTPN14, PTPN18, PTPN2, PTPN21, PTPN23, PTPN23-DT, PTPN9, PTPRA, PTPRD, PTPRD-DT, PTPRE, PTPRH, PTPRM,
PTPRU, PTRH1, PTRH2, PTRHD1, PTTG1IP, PTX3, PUF60, PUM1, PUM2, PURA, PURB, PUS1, PUS10, PUS7, PUSL1, PVR, PVT1, PWP1, PWWP2A, PWWP3A, PXMP2, PXN, PXT1, PXYLP1, PYCARD,
PYCR3, PYGB, PYGL, QDPR, QKI, QPCTL, QTGAL, QTMAN, R3HCC1L, R3HDM2, R3HDM2-DT, R3HDML-AS1, RAB10, RAB11A, RAB11B, RAB11B-AS1, RAB11FIP1, RAB11FIP3, RAB11FIP5, RAB14, RAB15, RAB17, RAB18, RAB1A, RAB20,
RAB21, RAB23, RAB25, RAB26, RAB27A, RAB27B, RAB28, RAB30, RAB30-DT, RAB31, RAB33B, RAB34, RAB3A, RAB3D, RAB3IP, RAB3IP-DT, RAB40B, RAB40C, RAB4B, RAB5A, RAB5B, RAB5IF, RAB6A, RAB6B, RAB7A,
RAB8A, RABAC1, RABEP2, RABGAP1, RABGEF1, RABGGTA, RABGGTB, RABIF, RAC1, RAC2, RACK1, RAD1, RAD18, RAD21, RAD23A, RAD23B, RAD51, RAD51-AS1, RAD51B, RAD52, RAD54B, RAD9A, RAD9B, RAG1, RAI14,
RALB, RALGAPA1, RALGAPA2, RALGAPB, RALGDS, RALGPS1, RALYL, RAMP3, RAN, RANBP1, RANBP9, RANGAP1, RAP2B, RAPGEF1, RAPGEF3, RAPGEF5, RAPGEF6, RAPH1, RARA, RARB, RARG, RASA3, RASAL2, RASAL2-AS1, RASD1,
RASD2, RASGEF1C, RASSF1, RASSF1-AS1, RASSF2, RASSF4, RASSF5, RASSF7, RASSF8, RASSF8-AS1, RAVER1, RB1, RB1-DT, RBAK, RBAK-RBAKDN, RBBP6, RBCK1, RBFA, RBFOX2, RBKS, RBL1, RBM15, RBM15-AS1, RBM34, RBM39,
RBM4B, RBM8A, RBMS1, RBPJ, RBPMS-AS1, RBX1, RC3H1, RCAN1, RCBTB1, RCBTB2, RCC1, RCC1L, RCCD1, RCHY1, RCOR1, RCOR3, RDH10-AS1, RDH11, RDH13, RDM1, RDUR, RDX, RECQL4, RECQL5, REEP5,
REL, REL-DT, RELA, RELL1, RELL2, RELT, REPIN1, RER1, RERE, REST, RETREG2, REV1, REX1BD, REXO4, RFC1, RFC2, RFC4, RFESD, RFFL, RFK, RFT1, RFX1, RFX3, RGCC, RGL2,
RGP1, RGS10, RGS12, RGS20, RGS3, RGS5, RGS6, RGS9, RHBDD1, RHBDD2, RHBDD3, RHBDF2, RHEB, RHEBL1, RHEX, RHNO1, RHOBTB1, RHOBTB2, RHOBTB3, RHOC, RHOD, RHOF, RHOQ, RHOQ-AS1, RHOT1,
RIC8B, RICTOR, RIDA, RIGI, RIN1, RIN3, RING1, RIOK3, RIOX1, RIPK1, RIPK2, RIPK4, RIPOR1, RIT1, RITA1, RLF, RMC1, RMDN1, RMDN2, RMI2, RMP64, RMRP, RN7SKP11, RN7SKP114, RN7SKP175,
RN7SKP192, RN7SKP226, RN7SKP258, RN7SKP293, RN7SL181P, RN7SL2, RN7SL346P, RN7SL418P, RN7SL521P, RN7SL561P, RN7SL672P, RN7SL705P, RN7SL820P, RN7SL96P, RNA5S17, RNA5SP146, RNA5SP40, RNA5SP410, RNA5SP45, RNA5SP481, RNA5SP483, RNA5SP491, RNA5SP499, RNA5SP89, RNASE4,
RNASEH1, RNASEH1-DT, RNASEH2B, RNASEK, RNASEK-C17orf49, RNASET2, RND1, RND3, RNF10, RNF11, RNF114, RNF126, RNF13, RNF130, RNF139, RNF139-DT, RNF141, RNF145, RNF167, RNF168, RNF170, RNF175, RNF181, RNF183, RNF187,
RNF19A, RNF19B, RNF2, RNF207, RNF212, RNF216, RNF217, RNF220, RNF32, RNF38, RNF43, RNF5, RNF7, RNFT1, RNFT1-DT, RNMT, RNPC3-DT, RNPEP, RNPS1, RNU11, RNU12, RNU2-17P, RNU2-63P, RNU4-2, RNU4-38P,
RNU4ATAC, RNU5A-1, RNU5B-1, RNU5E-1, RNU5E-4P, RNU5E-8P, RNU6-1, RNU6-107P, RNU6-1105P, RNU6-1106P, RNU6-1160P, RNU6-117P, RNU6-1204P, RNU6-12P, RNU6-170P, RNU6-263P, RNU6-315P, RNU6-316P, RNU6-334P, RNU6-387P, RNU6-435P, RNU6-554P, RNU6-573P, RNU6-579P, RNU6-690P,
RNU6-7, RNU6-8, RNU6-821P, RNU6-863P, RNU6-929P, RNU6-951P, RNU6ATAC32P, RNU7-1, RNU7-2P, RNU7-70P, RNVU1-14, RNVU1-15, RNVU1-19, RNVU1-21, RNVU1-22, RNVU1-34, RNVU1-6, RNY1, RNY3, RNY3P11, RO60, ROBO1, ROBO2, ROCK1P1, ROCK2,
ROGDI, ROM1, ROR1, ROR1-AS1, RORA, RORA-AS1, RORC, RPA1, RPAP1, RPAP3, RPF2, RPH3AL, RPL10, RPL12, RPL13A, RPL13P5, RPL15, RPL18, RPL19, RPL21P8, RPL22, RPL22L1, RPL22P18, RPL23, RPL23A,
RPL23AP5, RPL23AP79, RPL24, RPL27, RPL27A, RPL3, RPL31, RPL31P25, RPL31P29, RPL34, RPL34-DT, RPL36, RPL37, RPL37A, RPL37A-DT, RPL38, RPL4, RPL5P24, RPL6P12, RPL7L1P8, RPL8, RPLP1, RPLP2, RPPH1, RPPH1-2P,
RPRD1A, RPS10, RPS11, RPS12, RPS12P2, RPS13, RPS14, RPS15A, RPS17, RPS20P20, RPS21, RPS21-DT, RPS23P1, RPS26P12, RPS27AP6, RPS27L, RPS29, RPS2P37, RPS3, RPS3A, RPS5, RPS5P5, RPS6, RPS6KA1, RPS6KA4,
RPS6KB1, RPS8, RPS9, RPSAP13, RPSAP31, RPTOR, RRAD, RRAGA, RRAGC, RRAGC-DT, RRAGD, RRAS, RRAS2, RREB1, RRM1, RRM2B, RRN3, RRP12, RRP1B, RRP7BP, RRP8, RRP9, RSAD1, RSBN1, RSF1,
RSL1D1, RSPH3, RSPO1, RSRC2, RSRP1, RTCA, RTF1, RTF2, RTKN2, RTL10, RTN4, RTTN, RUBCN, RUFY2, RUNDC1, RUNX3, RUSC1, RUSC1-AS1, RUSF1, RUSF1-DT, RUVBL1, RUVBL2, RWDD3, RWDD3-DT, RWDD4,
RXFP1, RXRA, RXYLT1-AS1, S100A1, S100A10, S100A11, S100A13, S100A14, S100A16, S100A2, S100A3, S100A4, S100A6, S100PBP, SAAL1, SACK1A, SACK1D, SACK1F, SACM1L, SAE1, SAFB, SAFB2, SAMD11, SAMD12, SAMD4A,
SAMD4B, SAMD8, SAMD9, SAMTOR, SAP30, SAP30-DT, SAP30BP, SAR1A, SAR1B, SARAF, SARS1, SARS2, SART1, SAXO1, SAYSD1, SBDSP1, SBF2, SBF2-AS1, SBNO1, SBNO1-AS1, SBNO2, SC5D, SCAANT1, SCAF11, SCAMP1,
SCAMP1-AS1, SCAMP2, SCAMP3, SCAMP5, SCAND1, SCAP, SCARB1, SCARB2, SCAT2, SCAT8, SCD, SCG5, SCIRT, SCLT1, SCLY, SCMH1, SCMH1-DT, SCN1A, SCN4B, SCNN1G, SCO1, SCO2, SCOC, SCP2, SCRIB,
SCUBE1-AS1, SCYL1, SDAD1, SDAD1P1, SDC2, SDC4, SDCCAG8, SDF2, SDF2L1, SDF4, SDHAF2, SDHAF3, SDHAP1, SDHB, SDHD, SDK1, SDSL, SEC11A, SEC11C, SEC14L1, SEC14L2, SEC1P, SEC22C, SEC23A-AS1, SEC23B,
SEC23IP, SEC24A, SEC24B, SEC24B-AS1, SEC24C, SEC24D, SEC31A, SEC61G, SEC61G-DT, SEC63, SECISBP2, SECISBP2L, SEH1L, SEL1L2, SELENOF, SELENOH, SELENOO, SEMA3A, SEMA3B, SEMA4A, SEMA4B, SEMA4C, SEMA5A, SEMA5B, SEMA7A,
SENP2, SENP8, SEPTIN1, SEPTIN10, SEPTIN11, SEPTIN2, SEPTIN5, SEPTIN7, SEPTIN7-DT, SEPTIN7P2, SEPTIN7P9, SEPTIN9, SERBP1, SERF2, SERGEF, SERHL, SERHL2, SERINC3, SERINC5, SERP1, SERPINA1, SERPINB8, SERPINE1, SERPINH1, SERTAD2,
SERTAD3, SERTAD3-AS1, SESN1, SESTD1, SET, SETBP1, SETBP1-DT, SETD1B, SETD5, SETD6, SEZ6, SF1, SF3A1, SF3A2, SF3B6, SFI1, SFN, SFPQ, SFR1, SFSWAP, SFT2D3, SFXN1, SFXN2, SFXN4, SGIP1,
SGK2, SGMS1, SGO2, SGPP1, SGSM3, SGTA, SH2D2A, SH2D3A, SH2D4A, SH2D5, SH3BGRL2, SH3BGRL3, SH3BP1, SH3BP2, SH3BP4, SH3BP5, SH3BP5L, SH3GL1, SH3GLB1, SH3PXD2A-AS1, SH3RF1, SH3RF2, SH3TC1, SH3TC2, SH3TC2-DT,
SHANK2, SHARPIN, SHB, SHC4, SHF, SHISAL2A, SHKBP1, SHLD3, SHMT2, SHROOM2, SHTN1, SIAH1, SIAH2, SIDT2, SIGLEC15, SIGLEC7, SIK2, SIK3, SIKE1, SIL1, SIN3B, SINHCAF, SIPA1L1, SIPA1L1-AS1, SIPA1L3,
SIRLNT, SIRPB1, SIRT1, SIRT2, SIRT4, SIT1, SIX2, SIX5, SKA3, SKIC3, SKIC8, SKIDA1, SKIL, SKP1, SLA, SLAIN2, SLAMF9, SLBP, SLC11A1, SLC11A2, SLC12A2, SLC12A2-DT, SLC12A4, SLC12A6, SLC12A8,
SLC12A9, SLC12A9-AS1, SLC14A1, SLC14A2, SLC15A2, SLC15A4, SLC16A1, SLC16A3, SLC16A6, SLC19A2, SLC1A4, SLC1A5, SLC1A6, SLC20A2, SLC22A2, SLC22A23, SLC22A4, SLC22A5, SLC23A1, SLC24A1, SLC25A10, SLC25A11, SLC25A12, SLC25A13, SLC25A16,
SLC25A17, SLC25A23, SLC25A24, SLC25A25, SLC25A26, SLC25A30, SLC25A32, SLC25A36, SLC25A37, SLC25A39, SLC25A3P1, SLC25A4, SLC25A40, SLC25A45, SLC25A51, SLC25A6, SLC26A1, SLC27A3, SLC29A1, SLC2A1, SLC2A1-DT, SLC2A10, SLC2A11, SLC2A3, SLC2A4RG,
SLC2A5, SLC30A10, SLC30A7, SLC30A8, SLC31A1, SLC33A1, SLC35A1, SLC35A3, SLC35A4, SLC35A5, SLC35B4, SLC35C1, SLC35D1, SLC35E1, SLC35E3, SLC35F3, SLC35F5, SLC35F6, SLC35G1, SLC35H1, SLC37A2, SLC37A3, SLC38A1, SLC38A12, SLC38A2,
SLC38A2-AS1, SLC38A4-AS1, SLC38A6, SLC39A10, SLC39A13, SLC39A14, SLC39A7, SLC3A2, SLC41A1, SLC41A2, SLC43A1, SLC44A1, SLC44A3, SLC44A4, SLC4A11, SLC4A2, SLC4A7, SLC50A1, SLC52A3, SLC5A6, SLC60A2, SLC60A2-DT, SLC61A1, SLC6A15, SLC6A19,
SLC6A6, SLC71A1, SLC7A6, SLC7A6OS, SLC8A3, SLC8B1, SLC9A3-OT1, SLC9A5, SLCO4A1, SLCO4A1-AS1, SLEAR, SLFN11, SLFN12, SLIT1, SLMAP, SLTM, SLX9, SMAD1, SMAD2, SMAD3, SMAD5, SMAD6, SMAD7, SMAP1, SMAP2,
SMARCAD1, SMARCAD1-DT, SMARCAL1, SMARCC1, SMARCD1, SMARCD2, SMASR, SMC2, SMC3, SMCHD1, SMCO4, SMCR8, SMDT1, SMG1, SMG1P1, SMG1P3, SMG1P5, SMG5, SMG6, SMG7, SMG7-AS1, SMG8, SMG9, SMIM12, SMIM14,
SMIM14-DT, SMIM2-AS1, SMIM29, SMIM36, SMO, SMPD1, SMPD3, SMPD4, SMPD4BP, SMS, SMTN, SMYD2, SMYD3, SMYD4, SNAI1, SNAP23, SNAP29, SNAP47, SNAPC2, SNAPC3, SNAPIN, SND1, SNF8, SNHG1, SNHG11,
SNHG12, SNHG15, SNHG16, SNHG17, SNHG25, SNHG32, SNHG33, SNHG4, SNHG5, SNHG7, SNORA16A, SNORA21, SNORA24B, SNORA3A, SNORA50C, SNORA57, SNORD101, SNORD104, SNORD114-21, SNORD114-22, SNORD114-28, SNORD118, SNORD12C, SNORD15A, SNORD2,
SNORD25, SNORD26, SNORD27, SNORD42B, SNORD43, SNORD45A, SNORD45C, SNORD46, SNORD48, SNORD55, SNORD59A, SNORD94, SNORD95, SNRNP200, SNRPA1, SNRPA1-DT, SNRPB, SNRPD2, SNRPE, SNTA1, SNTB2, SNU13, SNX1, SNX11, SNX12,
SNX13, SNX14, SNX16, SNX17, SNX24, SNX3, SNX30, SNX30-DT, SNX4, SNX5, SNX8, SOCS2, SOCS3, SOCS3-DT, SOCS5, SOCS7, SOD2, SON, SORBS1, SORL1, SORT1, SOS1, SOWAHC, SOWAHD, SOX12,
SOX2-OT, SOX5, SOX9, SOX9-AS1, SP140, SP3, SP4, SP6, SPAAR, SPAG1, SPAG4, SPAST, SPATA1, SPATA12, SPATA13, SPATA17, SPATA20, SPATA7, SPATS2, SPATS2L, SPC24, SPCS1, SPCS2, SPEF1, SPEF2,
SPEN, SPG21, SPHK1, SPHK2, SPICE1, SPIDR, SPIN1, SPINK5, SPINK6, SPINT1-AS1, SPINT2, SPIRE1, SPNS1, SPNS3, SPOP, SPPL2A, SPR, SPRED1, SPRED2, SPRTN, SPRY1, SPRY2, SPRYD4, SPRYD7, SPSB1,
SPTB, SPTBN1, SPTY2D1, SQLE, SQLE-DT, SQSTM1, SRC, SRCAP, SRD5A1, SRD5A3, SRD5A3-AS1, SREBF2, SREK1, SREK1IP1, SRGAP1, SRGAP3, SRI, SRP14-DT, SRP54, SRP9, SRPK1, SRRD, SRRM1, SRRM2, SRRM2-AS1,
SRRT, SRSF1, SRSF11, SRSF2, SRSF3, SRSF4, SRSF5, SRSF6, SRSF7, SRXN1, SS18, SS18L1, SSBP1, SSBP2, SSBP3, SSH1, SSNA1, SSR1, SSR3, SSRP1, SSU72-AS1, SSX2IP, ST13, ST20, ST20-MTHFS,
ST3GAL1, ST6GAL1, ST6GALNAC2, STAC, STAG1, STAG1-DT, STAG2, STAM2, STARD10, STARD13, STARD3, STARD4, STARD7, STARD9, STAT1, STAT3, STAT6, STAU1, STAU2-AS1, STC2, STEAP2, STEAP2-AS1, STEAP3, STIP1, STK10,
STK17B, STK25, STK3, STK32C, STK35, STK4, STK4-DT, STMN1, STMN3, STMP1, STPG1, STRA6, STRADA, STRBP, STRC, STRIP1, STRIP2, STRN, STRN3, STRN4, STT3A, STT3A-AS1, STT3B, STX10, STX11,
STX16, STX16-NPEPL1, STX18, STX18-AS1, STX1A, STX3, STX4, STX6, STXBP1, STXBP3, STXBP5, STXBP5-AS1, STXBP5L, STYK1, SUCLG2, SUCLG2-DT, SUCO, SUDS3, SUFU, SUGT1, SUGT1-DT, SUGT1P1, SULT1B1, SULT6B1, SUMF2,
SUMO2P16, SUN1, SUN2, SUPT20H, SUPT4H1, SUSD1, SUSD6, SVBP, SVIL, SWAP70, SYBU, SYDE1, SYDE2, SYNC, SYNCRIP, SYNDIG1, SYNE1, SYNE2, SYNGR4, SYNJ2, SYNPO, SYNPR, SYNRG, SYPL1, SYS1,
SYS1-DBNDD2, SYT12, SYT17, SYT5, SYT7, SYT8, SYTL1, SYTL2, SYTL3, SYVN1, SZRD1, SZT2, TAB1, TACC1, TACO1, TADA2A, TADA3, TAF1, TAF12, TAF13, TAF15, TAF1B, TAF2, TAF4, TAF5L,
TAF7, TAF8, TAFA2, TAGLN2, TANC1, TAOK1, TAOK2, TAP2, TARDBP, TARS1, TARS3, TASOR2, TATDN1, TATDN2, TATDN3, TBC1D1, TBC1D10C, TBC1D12, TBC1D13, TBC1D14, TBC1D17, TBC1D19, TBC1D22A, TBC1D31, TBC1D32,
TBC1D4, TBC1D8, TBC1D8B, TBC1D9B, TBCB, TBCD, TBK1, TBL1X, TBL1XR1, TBL2, TBL3, TBP, TBR1, TBX15, TBX18, TBX18-AS1, TBX2, TBX3, TBXAS1, TCAM1P, TCEA1, TCEA2, TCEANC2, TCF12, TCF19,
TCF25, TCF3, TCF4, TCF7L1, TCFL5, TCHP, TCN1, TCP11L1, TCP11L2, TDP1, TDP2, TDRKH, TDRKH-AS1, TEAD1, TEAD2, TEAD4, TEC, TECR, TEDC1, TEF, TEFM, TELO2, Telomerase-vert, TEN1-CDK3, TENM2,
TENM4, TENM4-AS1, TENT4A, TENT4B, TEPSIN, TERC, TERF2, TESK2, TET2, TEX10, TEX15, TEX2, TEX26-AS2, TEX38, TEX41, TF, TFAM, TFAP2A, TFAP2E-AS1, TFB1M, TFB2M, TFDP1, TFEB, TFF3, TFG,
TFPI2, TFRC, TG, TGFA, TGFBI, TGFBR2, TGIF1, TGIF2, TGILR, TGM5, TGS1, THADA, THAP12, THAP2, THAP4, THAP5, THAP7, THAP7-AS1, THAP8, THAP9, THAP9-AS1, THBS1, THBS3, THBS3-AS1, THBS4,
THEM6, THOC1, THOC6, THRAP3, THUMPD3, THUMPD3-AS1, THY1, THYN1, TIAM1, TICAM2, TIE1, TIFA, TIGD2, TIGD4, TIGD5, TIGD6, TILRLS, TIMELESS, TIMM10, TIMM10B, TIMM21, TIMM22, TIMM44, TIMP1, TIMP2,
TINAGL1, TINF2, TIPARP, TIPE1, TIPIN, TIPRL, TJP2, TK1, TK2, TKFC, TKT, TLCD3A, TLCD4, TLCD4-RWDD3, TLDC2, TLE1, TLE1-DT, TLE3, TLE6, TLK1, TLN1, TLR1, TLR6, TM4SF1, TM4SF1-AS1,
TM4SF18, TM4SF19, TM6SF2, TM7SF2, TM9SF1, TM9SF3, TM9SF4, TMBIM6, TMC1, TMC6, TMC7, TMCC1, TMCO1, TMCO2, TMCO4, TMCO6, TMED1, TMED10, TMED5, TMED7, TMED7-TICAM2, TMED9, TMEM100, TMEM105, TMEM106B,
TMEM116, TMEM121B, TMEM126A, TMEM127, TMEM128, TMEM131, TMEM132A, TMEM138, TMEM143, TMEM144, TMEM14A, TMEM14B, TMEM14B-DT, TMEM156, TMEM161A, TMEM161B-DT, TMEM165, TMEM167B, TMEM167B-DT, TMEM170A, TMEM177, TMEM179B, TMEM18, TMEM18-DT, TMEM184A,
TMEM186, TMEM187, TMEM198, TMEM198B, TMEM200B, TMEM205, TMEM214, TMEM217, TMEM222, TMEM237, TMEM243, TMEM248, TMEM250, TMEM254, TMEM260, TMEM263, TMEM263-DT, TMEM267, TMEM273, TMEM30A-DT, TMEM39A, TMEM40, TMEM41A, TMEM41B, TMEM44,
TMEM45A, TMEM50A, TMEM51, TMEM51-AS2, TMEM52, TMEM59, TMEM63A, TMEM63B, TMEM65, TMEM67, TMEM69, TMEM70, TMEM72-AS1, TMEM79, TMEM80, TMEM87A, TMEM87B, TMEM9, TMEM91, TMEM92, TMEM97P1, TMIGD3, TMOD1, TMPRSS15, TMSB10,
TMT1B, TMTC2, TMTC3, TMUB2, TMX1, TMX2, TMX2-CTNND1, TNC, TNFAIP3, TNFRSF10B, TNFRSF10C, TNFRSF10D, TNFRSF14, TNFRSF19, TNFRSF4, TNFSF14, TNFSF4, TNFSF9, TNIP1, TNIP2, TNKS, TNKS2, TNKS2-DT, TNPO1, TNPO3,
TNRC18, TNRC6A, TNRC6C, TNS1, TNS3, TOB1, TOB1-AS1, TOB2, TOM1, TOMM20, TOMM34, TOMM6, TOP1, TOP1MT, TOP3A, TOP3B, TOR1AIP1, TOR4A, TP53, TP53I11, TP53I13, TP53I3, TP53RK, TP53TG5, TP73,
TPBG, TPCN1, TPCN2, TPD52, TPD52L2, TPI1, TPI1P2, TPM1, TPM3, TPM4, TPR, TPRA1, TPST2, TPT1, TPTE, TRA2A, TRA2B, TRABD-AS1, TRAC, TRAF2, TRAF3IP2, TRAM2, TRAM2-AS1, TRAP1, TRAPPC10,
TRAPPC2L, TRAPPC3, TRAPPC6A, TRAPPC9, TRAV13-2, TRBV30, TRCR1, TRD-AS1, TRDMT1, TREM1, TRIAP1, TRIB1, TRIB2, TRIB3, TRIDDENT, TRIM11, TRIM23, TRIM25, TRIM26, TRIM33, TRIM37, TRIM38, TRIM39, TRIM41, TRIM44,
TRIM47, TRIM5, TRIM52, TRIM55, TRIM59, TRIM59-IFT80, TRIM6, TRIM6-TRIM34, TRIM69, TRIM7, TRIM8, TRIM9, TRIO, TRIOBP, TRIP12, TRIP13, TRIP6, TRIR, TRIT1, TRMT1, TRMT10C, TRMT2A, TRMT44, TRMT5, TRMT6,
TRMT61B, TRMU, TRNAU1AP, TRNP1, TRPC1, TRPM7, TRPT1, TRPV2, TRPV3, TSACC, TSC22D1, TSC22D1-AS1, TSC22D4, TSEN2, TSEN54, TSGA10, TSHR, TSKU, TSKU-AS1, TSN, TSNAX, TSNAX-DISC1, TSNAX-DT, TSPAN1, TSPAN12,
TSPAN3, TSPAN4, TSPO, TSPYL5, TSR1, TSSK6, TTC1, TTC13, TTC17, TTC21B, TTC23, TTC28-AS1, TTC33, TTC34, TTC38, TTC39A, TTC39C, TTC4, TTC41P, TTC7A, TTC7B, TTC9C, TTF2, TTI2, TTL,
TTLL1, TTLL10, TTLL10-AS1, TTLL11-IT1, TTLL12, TTLL4, TTLL7, TTPAL, TTYH2, TUBA1B, TUBA1C, TUBA4A, TUBA8, TUBB, TUBB2A, TUBB3, TUBB4A, TUBB4B, TUBD1, TUBE1, TUBGCP2, TUBGCP3, TUBGCP6, TULP3, TUT7,
TVP23A, TWIST1, TWSG1, TWSG1-DT, TXLNA, TXLNB, TXNDC11, TXNDC12, TXNDC15, TXNDC16, TXNDC17, TXNDC5, TXNDC9, TXNIP, TXNL4A, TXNRD1-AS1, TXNRD2, TYK2, TYMP, TYMS, TYW1B, TYW3, TYW5, U2AF2, U2SURP,
U2SURP-AS1, UACA, UAP1, UBA5, UBA52, UBA6, UBA6-DT, UBALD1, UBAP2, UBAP2L, UBB, UBC, UBE2C, UBE2D1, UBE2D2, UBE2D3, UBE2D4, UBE2E3, UBE2J2, UBE2Q1, UBE2R2, UBE2V2, UBE2W, UBE2Z, UBE4B,
UBIAD1, UBL3, UBL4A, UBL5, UBL7, UBL7-DT, UBN1, UBN2, UBOX5, UBP1, UBQLN1, UBQLN1-AS1, UBR2, UBR4, UBTF, UBXN2A, UBXN6, UBXN7, UCHL5, UCK2, UCKL1, UCN2, UCP2, UFD1-AS1, UFSP2,
UGCG, UGP2, UGT2A3, UGT2B4, UGT2B7, UGT8, UHRF1, UIMC1, ULBP3, ULK3, ULK4, UMPS, UNC13D, UNC45A, UNC50, UNC80, UNC93B1, UNKL, UPF3A, UPP1, UPRT, UQCC1, UQCC4, UQCC5, UQCRB,
UQCRC2, UQCRH, UQCRQ, URAHP, URB2, URGCP, URM1, UROS, USE1, USF1, USF2, USO1, USP12, USP15, USP16, USP19, USP2-AS1, USP20, USP21, USP24, USP28, USP3, USP3-AS1, USP31, USP32,
USP33, USP34, USP34-DT, USP35, USP36, USP37, USP39, USP42, USP43, USP48, USP53, USP54, USP8, USP9X, USPL1, UST, UTP15, UTP18, UTP3, UTP4, UTRN, UTS2B, UVSSA, UXS1, UXT-AS1,
VAMP1, VAMP4, VANGL1, VAPA, VAPB, VARS1, VARS2, VASP, VAT1, VCAM1, VCF1, VCL, VCPKMT, VDAC1, VDAC2, VEGFA, VEPH1, VEZT, VGF, VGLL4, VIM, VIPAS39, VKORC1, VLDLR, VLDLR-AS1,
VMA22, VMAC, VMP1, VN2R10P, VOPP1, VPS13B, VPS13C, VPS13D, VPS16, VPS18, VPS26A, VPS26C, VPS28, VPS29, VPS33A, VPS37A, VPS37C, VPS4B, VPS51, VPS53, VPS72, VPS8, VPS9D1, VSIG10, VTRNA1-1,
VWA5B2, VWA7, VWA8, VWA8-AS1, VWDE, VXN, WAC, WAPL, WAPL-DT, WARS1, WASHC2A, WASHC3, WASHC4, WASHC5, WASL, WASL-DT, WBP11, WBP2, WDFY1, WDFY2, WDPCP, WDR1, WDR12, WDR18, WDR20,
WDR24, WDR25, WDR26, WDR27, WDR36, WDR37, WDR43, WDR45B, WDR5, WDR54, WDR55, WDR5B, WDR5B-DT, WDR6, WDR62, WDR7, WDR81, WDR82, WDR83, WDR83OS, WDR87, WDR89, WDR90, WDR93, WDSUB1,
WDTC1, WEE1, WEE2-AS1, WFDC3, WHR1, WNK1, WNK4, WNT10A, WNT2B, WRAP53, WRAP73, WRNIP1, WSB1, WSB2, WTAP, WWC3, WWTR1, WWTR1-AS1, XBP1, XDH, XIRP2, XKR9, XPNPEP1, XPNPEP3, XPO1,
XPO4, XPO5, XPOT, XRN2, XRRA1, XTBD1, XXYLT1, XYLB, YAF2, YARS1, YBX1, YBX3, YDJC, YEATS2, YES1, YIF1B, YIPF3, YIPF5, YJU2B, YKT6, YPEL1, YRDC, YTHDF2, YTHDF3, YWHAB,
YWHAG, YWHAQ, YY1AP1, Y_RNA, Z82244.2, Z93241.1, Z93930.2, Z93930.3, Z94721.1, Z97198.1, Z98742.1, Z99572.1, Z99943.1, ZBED3, ZBED3-AS1, ZBED4, ZBP1, ZBTB1, ZBTB11-AS1, ZBTB14, ZBTB18, ZBTB20, ZBTB20-AS3, ZBTB21, ZBTB24,
ZBTB25, ZBTB35, ZBTB37, ZBTB38, ZBTB4, ZBTB40, ZBTB43, ZBTB45, ZBTB47, ZBTB48, ZBTB8B, ZC2HC1A, ZC2HC1C, ZC3H10, ZC3H12A, ZC3H12D, ZC3H14, ZC3H3, ZC3H4, ZC3H6, ZC3HAV1L, ZC3HC1, ZCCHC2, ZCCHC24, ZCWPW1,
ZCWPW2, ZDHHC13, ZDHHC17, ZDHHC21, ZDHHC24, ZDHHC4, ZDHHC5, ZDHHC7, ZDHHC8, ZEB2, ZEB2-AS1, ZER1, ZFAND1, ZFAND2A, ZFAND2A-DT, ZFAND3, ZFAND3-DT, ZFAND5, ZFAS1, ZFAT, ZFC3H1, ZFHX3, ZFP36, ZFP36L1, ZFP36L2,
ZFP37, ZFP62, ZFP69B, ZFR, ZFTRAF1, ZFYVE26, ZFYVE28, ZGPAT, ZGRF1, ZHX1, ZHX1-C8orf76, ZHX2, ZHX3, ZKSCAN2, ZKSCAN2-DT, ZKSCAN5, ZKSCAN8, ZMAT3, ZMAT5, ZMIZ1, ZMIZ1-AS1, ZMIZ2, ZMPSTE24, ZMYM2, ZMYM3,
ZMYM6, ZMYND11, ZMYND8, ZNF10, ZNF114, ZNF12, ZNF143, ZNF143-AS1, ZNF148, ZNF16, ZNF160, ZNF175, ZNF217, ZNF219, ZNF23, ZNF250, ZNF251, ZNF252P-AS1, ZNF266, ZNF271P, ZNF274, ZNF276, ZNF280D, ZNF292, ZNF300,
ZNF316, ZNF318, ZNF329, ZNF333, ZNF334, ZNF335, ZNF337, ZNF337-AS1, ZNF33A, ZNF34, ZNF341, ZNF341-AS1, ZNF343, ZNF350, ZNF37A, ZNF37BP, ZNF384, ZNF385D-AS2, ZNF395, ZNF397, ZNF398, ZNF425, ZNF432, ZNF436, ZNF436-AS1,
ZNF441, ZNF462, ZNF470, ZNF470-DT, ZNF484, ZNF487, ZNF488, ZNF491, ZNF497, ZNF503, ZNF503-AS2, ZNF511, ZNF511-PRAP1, ZNF513, ZNF517, ZNF518A, ZNF532, ZNF555, ZNF558, ZNF562, ZNF57, ZNF574, ZNF577, ZNF579, ZNF581,
ZNF584, ZNF585A, ZNF585B, ZNF589, ZNF593, ZNF596, ZNF598, ZNF609, ZNF611, ZNF613, ZNF614, ZNF615, ZNF623, ZNF628, ZNF638, ZNF639, ZNF644, ZNF649, ZNF649-AS1, ZNF652, ZNF652-AS1, ZNF653, ZNF654, ZNF664, ZNF669,
ZNF670, ZNF670-ZNF695, ZNF672, ZNF687, ZNF689, ZNF696, ZNF697, ZNF7, ZNF706, ZNF76, ZNF765, ZNF770, ZNF774, ZNF775, ZNF780A, ZNF782, ZNF785, ZNF787, ZNF792, ZNF808, ZNF81, ZNF821, ZNF83, ZNF830, ZNF84,
ZNF84-DT, ZNF843, ZNF845, ZNF852, ZNF860, ZNF891, ZNFX1, ZNHIT1, ZNHIT6, ZNRD2, ZNRF1, ZNRF2, ZRANB3, ZSCAN10, ZSCAN12, ZSCAN16-AS1, ZSCAN21, ZSCAN25, ZSCAN30, ZSWIM5, ZSWIM9, ZXDC, ZYG11B, ZYX, ZZEF1,
ZZZ3
